Organism: Caenorhabditis elegans
Source: Gene Ontology annotations
Aspect: molecular function
Evidence codes: IBA biological aspect of ancestor

Genes annotated directly: enables, IBA (4):
T11G6.4 T11G6.2 T11G6.3 T10C6.6

Further genes annotated to more specific terms (3):
- pgp-1 (Multidrug resistance protein pgp-1)
- pgp-2
- pgp-3 (Multidrug resistance protein pgp-3)

GO term: xenobiotic transmembrane transporter activity
Enables the directed movement of a xenobiotic from one side of a membrane to the other. A xenobiotic is a compound foreign to the organism exposed to it. It may be synthesized by another organism (like ampicilin) or it can be a synthetic chemical.
Identifier: GO:0042910
Parent terms: is a transmembrane transporter activity
Child terms with annotated genes: ABC-type xenobiotic transporter activity (3)
